Transcription factor: PLSCR1 (phospholipid scramblase 1)
Species: Homo sapiens
Database: ChEA3 tissue library, colon
Content: genes co-expressed with the factor in samples of this tissue

Co-expressed genes (300):
ACBD3 RP11-599B13.6 ATG5 BLNK ATP6V1G1 TMEM11 TIMM10B ABI3 RAB19 POLD4 PMS2P7 PTGER2 ARV1 TMEM238L WDR48 CD58 MPC1 TNFSF10 TM9SF1 HIC1 SPTSSA MGST2 RABAC1 TYROBP OCEL1
SPIN2B TMPRSS4 HGH1 RP5-862P8.3 LEMD3 IFIH1 PRR34 LMBRD1 KRTCAP2 MAIP1 CHMP2B FDX1 MARK2 CKLF GEMIN7 ZDHHC13 SCFD1 IL15RA SRPRA FAM120AOS SPDEF P2RY6 DHRSX RABL3 NCK1
AGK CASP9 RBM45 ATP5PO CRBN FCER1G TLDC2 PRRT3 MRPS6 SPSB1 DEGS2 DEDD RWDD3 RP11-1021N1.1 BOLA2 MED29 METTL25 SMPDL3A SIK3 NOXO1 PLA2G10 TPM3P1 DPAGT1 BOLA2B NDUFB2
CIDECP1 ACOX3 SELENOS CXCR3 MED30 COMMD3-BMI1 LXN RRAS FMOD TSPO HEATR3 CYP39A1 COMMD5 SLC25A38 IL10RB BTD PIP4P2 COX17 CCL28 DPP3 CTSC SIGIRR CIAPIN1 DHRS7B RBKS
IL2RG VRK3 GAPDHP2 SERPINB8 HMGN3 P2RY10 C5orf15 CH17-270A2.2 TMBIM1 LAMTOR1 TECR AIF1 ZNF771 BATF2 NDUFA12 UBALD2 ZSWIM4 RBM42 TAPBPL PMS2P4 R3HCC1L MFSD6L SOX30 CCL8 SMIM22
TMEM131L SRD5A3 PRIMPOL LTC4S HSD17B10 TMEM92 DHRS7 ABHD13 WDR20 U2AF1 RNLS SLC66A3 MDK PPIC MEF2D ELMO3 XXBAC-BPG181M17.5 PLEKHB1 TREX1 FA2H CDK2AP2 MUC1 CISD1 POLR3GL TANGO2
RNF181 HSD17B1 IGKV1-33 PRMT7 ZXDA SSBP2 TEFM POLE4 SP2 VPS37B IGKV6D-21 RAB11B MED31 THY1 RNASEL BCL2L2-PABPN1 PDCL IMP3 CREB3L4 EFNA4 TMEM126A GGT6 ACTR3C ING2 LACTB
SLC25A20 ELOB MS4A4A PIGBOS1 ATP6V1F IGKV1-12 LRG1 TAPBP HCG4P7 GAPDHP63 IGKV3D-7 TMA16 DNAJB6 CSTF1 ERICH1 WDFY1 ALKBH3 COX16 SSR3 GAPDHP40 NOG IKBKB CLVS1 ACAA2 MESD
CIB1 NDRG2 CD63 CLEC3B VAMP8 IGHMBP2 TCN2 PDCD6 AP1M2 SENP8 PPWD1 ATP5MG UFM1 IL32 CDA TMEM185A BCKDHA IGKV3D-15 TAB1 BLVRB CNOT11 TXNDC11 IGKV1D-17 WASL MRPS18C
THAP7 CCL2 CRB3 SLC38A12 ATP5IF1 RPF1 ZNRF2 PEX16 PCSK1N COX7B HCG4B DTNBP1 LAD1 PABPN1 FAM174C C11orf24 AGTRAP SLC25A5 MED4 NCBP2AS2 RPL36AL KRT84 TUBAL3 TSPAN7 IL9R
DUSP28 GGT5 ATG4A SHLD3 MICOS13 DYNLT2B CCL7 TSG101 ANXA2P2 MICOS10 HCFC1R1 IGKV1-39 NUDT8 SMIM11B GLYCTK FAAH RPP25 RIOK3 FRMD1 RAB7B FOXS1 SLC52A3 TCIRG1 OCIAD2 ZFP3
CTD-2370N5.3 KLHL32 TTC7A C8orf88 CNKSR1 UQCR10 MRPL32 AUP1 GOLGA2P10 IFI27L2 PPIB KIAA0513 MAGEH1 PIGG TMEM238 FUT3 UBE2L3 TMED9 ABHD8 DECR2 LTA ABCC6P1 RNF146 PCDH19 LPCAT4
